Organism: Mus musculus
Source: miEAA, miRTarBase mature

microRNAs (4):
mmu-miR-466d-5p, mmu-miR-466l-5p, mmu-miR-466k, mmu-miR-466i-5p

microRNA set: Plcb1
